DIETHYL PHTHALATE
Homo sapiens, DSigDB

Evidence: PubChem bioassay activity

Targets (5):
- TNNC1 (troponin C1, slow skeletal and cardiac type)
- MCL1 (MCL1 apoptosis regulator, BCL2 family member)
- BCL2L1 (BCL2 like 1)
- TNNT2 (troponin T2, cardiac type)
- TNNI3 (troponin I3, cardiac type)
